Organism: Homo sapiens
Source: Harmonizome dataset GO Molecular Function Annotations 2015
Set type: molecular function

Genes (20):
- DNAJB6 (DnaJ heat shock protein family (Hsp40) member B6)
- ATP1B3 (ATPase Na+/K+ transporting subunit beta 3)
- DNAJC1 (DnaJ heat shock protein family (Hsp40) member C1)
- DNAJC24 (DnaJ heat shock protein family (Hsp40) member C24)
- ATP1B2 (ATPase Na+/K+ transporting subunit beta 2)
- RAB3A (RAB3A, member RAS oncogene family)
- TOR1AIP1 (torsin 1A interacting protein 1)
- PLN (phospholamban)
- GRPEL1 (GrpE like 1, mitochondrial)
- DNAJC10 (DnaJ heat shock protein family (Hsp40) member C10)
- AHSA2P (activator of HSP90 ATPase homolog 2, pseudogene)
- PFN2 (profilin 2)
- GRPEL2 (GrpE like 2, mitochondrial)
- MYBPC3 (myosin binding protein C3)
- ATP1B1 (ATPase Na+/K+ transporting subunit beta 1)
- DNAJB1 (DnaJ heat shock protein family (Hsp40) member B1)
- AHSA1 (activator of HSP90 ATPase activity 1)
- PFN1 (profilin 1)
- TOR1AIP2 (torsin 1A interacting protein 2)
- ATP5IF1 (ATP synthase inhibitory factor subunit 1)

Gene set: atpase regulator activity
Modulates the rate of ATP hydrolysis by an ATPase. (Gene Ontology, GO_0060590)
Link: http://amigo.geneontology.org/amigo/term/GO:0060590
